SMDVR(WBbt:0004969)
Caenorhabditis elegans, WormEnrichr library Anatomic Associations WormBase 2018

Set type: genes associated with an anatomical structure

Genes (34):
acc-1, ace-3, ace-4, acr-15, acr-16, add-1, casy-1, ceh-24, cho-1, egl-4, flp-22, gbb-1, glr-1, glr-5, goa-1, grk-2, lad-2, lgc-55, lgc-57, lgc-58, magi-1, msi-1, ntr-2, pxf-1, rig-1,
rig-5, rig-6, unc-17, unc-42, unc-47, unc-7, unc-9, vab-8, wrk-1
